microRNA: rno-miR-409a-5p
Species: Rattus norvegicus
Database: miRDB v6.0
Method: targets predicted by MirTarget, scored from 50 to 100; a score above 80 is most likely real

Predicted targets, score 80 to 90 (10):
- Gng12 (G protein subunit gamma 12)
- Cpsf6 (cleavage and polyadenylation specific factor 6)
- Zdhhc9 (zDHHC palmitoyltransferase 9)
- Camta1 (calmodulin binding transcription activator 1)
- Rab5c (RAB5C, member RAS oncogene family)
- Hsf2bp (heat shock transcription factor 2 binding protein)
- Ubxn4 (UBX domain protein 4)
- Cldn18 (claudin 18)
- Nadk2 (NAD kinase 2, mitochondrial)
- Hmbs (hydroxymethylbilane synthase)

Predicted targets, score 90 to 100 (4):
Rusf1 Pkib Rgn Adam10
